Organism: Homo sapiens
Source: Harmonizome dataset TISSUES Text-mining Tissue Protein Expression Evidence Scores (part 2 of 2)
Set type: tissue
Association: protein-tissue associations from automated text-mining of biomedical literature
Measurement: association by text-mining

Genes, continued:
H2AB1, H2AZ2, KIF22, H2AB2, EPAS1, BCL2L12, ADAMTS9, H2AC11, ENPP3, WLS, MIRLET7B, EXOSC10, TMEM115, PTDSS2, MIR21, RFC1, S100A12, KCNE3, H2AC8, H2AC4, SASH1, ATP2B2, TMPRSS15, CCP110, ZHX2,
GNAI3, DENND1B, NFE2, CAMK2D, SNIP1, EPX, TEN1, VPS11, LAMA5, LDHAL6A, TRIM15, TRIM10, LRIG1, AMY2B, MRC2, GRIA4, STING1, LTBR, SLC2A14, MACROH2A1, GNRHR2, PSMB10, CPA4, POLB, RAB3IP,
MAOA, RSPH1, CLOCK, XBP1, DOC2A, PAIP2, RPTOR, ZSCAN22, COLEC10, ITPKA, FECH, SAP18, ELAVL1, MAP2, PNMT, CDCP1, TRIM26, SLC4A9, RACK1, OR10K2, PSMA1, EFNA1, ZNF84, MARCHF2, DEFB114,
SSR2, DNAJA1, KCNK3, GLIPR1L1, IFI16, ADRA2C, SLC71A1, SCRG1, MPI, LCMT2, RDX, MACC1, HEMK1, MBTPS2, ADAM22, SCAMP2, GPRC5A, PEBP1, APLF, NRP2, CTDSP2, TWNK, NACA3P, TRIM47, PKP3,
SLC39A6, A2M, CPA3, REXO2, VSNL1, ABRA, ALMS1, TPP2, XRCC6, H4C3, H4C2, H4C1, H4C6, H4C5, H4C4, H4C12, H4C11, H4C9, H4C8, H4C15, IGF2BP3, H4C14, XPNPEP2, DHH, CTNNA1,
GNAI2, H4C13, H4C16, PITPNM1, ALCAM, GALK1, NCK1, HYDIN, TMEM8B, MARK3, MICB, MIA3, SCAMP1, TUBB4B, PLCB1, EPM2AIP1, ILK, SLC6A4, RCL1, NEU1, SUCLG2, PDCD1LG2, EEF2, BAD, DHRS11,
PCBP1, MT1A, FOXRED1, PF4, MAPK8IP2, F11R, PPIC, SERPINB13, CLDN10, CLDN2, CACNA2D1, AGAP2, LINC01587, CMTM5, RHBDL2, EIF3I, SERPINA6, RIPK1, TMED10, FCN2, CFB, NDUFB1, VMAC, EXOC6, FGFBP1,
MARCO, PANX3, SAA2, CR1, MAPK6, PADI4, CDC25B, TAPBP, CDKN2D, SLC26A4, PSAT1, TBC1D31, COLQ, PLCB4, CLPX, COL4A1, FOXE3, TEAD1, KLRC3, POLG2, TNPO3, SLC6A11, MIR100, SNAPC1, SLC29A1,
TOP2A, A1BG, AURKA, STXBP1, CCNE1, BMP5, NAPG, IDH2, GET3, CNTN3, UAP1, C1R, PLA2G5, SMOX, EREG, KCNJ6, HOXD10, COPB2, CST6, KCNK18, BAG6, PLA2G4A, SYT1, UPK2, NKX2-2,
ARHGEF9, SLA, FLNB, SCN9A, MIA, HRH4, ERCC8, FUT9, ZNF22, PLAUR, NGDN, HOXA6, TMCO1, MIS18BP1, IFNAR2, ITPKC, CLDN8, BMX, DLL4, TENT4A, NTSR1, EXOC5, OBSL1, MSR1, YARS1,
HDAC6, GRIN2D, KHDRBS1, ZNF510, PIGA, KCNB2, ANGPT2, CYP3A5, HES2, ADAM9, NMS, HMBS, TMTC1, NFE2L1, HPD, CCL22, PDZD4, ZSWIM6, PDCD5, IRF3, TSFM, C4A, CD274, KIR3DL1, GPR4,
MIR15B, KCNE2, BRI3, NMRK2, ATP2C1, CCT6A, UBXN11, CASP7, FCGR1A, TNFSF14, CLCA1, DNAJB1, GRM3, FLAD1, MAOB, TRAF3, LGALS8, EPHA2, MEX3D, MGMT, BMPER, TRPC4, AKAP13, PIN1, SLC20A2,
MGST1, ABCC1, UGT1A6, DCC, PLAA, CAB39, IFNGR2, SKI, AHCYL2, NUCLEOLIN, BMP8A, ME1, PHC2, RPAIN, KCNMB1, TXNDC9, TBPL1, ATP6V0A2, ACKR5, PYCR2, RPS26, BBS1, CCL11, HBG1, NDUFA11,
SLC6A2, PHF19, DHX30, BTBD16, OGT, AQP7, RPS19BP1, MMP26, BDKRB2, PRKAR2B, ZNF347, PYCR3, GDI2, ADRA2A, ZFPM1, TIMM13, IGFBP6, GAGE1, GORAB, PANX2, CD248, PON3, HMX1, ACIN1, ITM2B,
DEK, IL22, C11orf58, RNASE2, CST7, RNPS1, TBK1, BACE1, POLD1, CSTB, FPR2, MIR26B, EGFL6, CDS1, EIF5A2, NAGLU, ARHGAP17, NEO1, TIMM22, DERA, VAX1, NAPA, COPB1, CLEC12A, BRD2,
SLC67A1, TRIM2, AXL, TPM3, GPR15, TPM2, CDNF, GET4, RAD23B, DHPS, LGALS9, ASB6, HGS, CSF1R, LASP1, SH2D2A, MFGE8, VSX1, NPRL2, GSTM2, GFRA1, FOXC1, MCL1, EXOC7, PROX1,
PTAFR, CYP4F12, KIN, BIN3, STX1A, CCNI, MYBL2, KCNN1, BBX, ALX1, ATP2B4, HOXD3, TKT, ARSD, ATP8A2, CYGB, IGHV3-30, TIMM10, SENP6, ATP7A, NEIL2, PSD, WT1, CD69, HTRA1,
MLC1, VTA1, GNRHR, SFRP5, SPAG11B, BBS4, EFNA4, COL26A1, ARTN, EPHA8, RUNX1T1, YME1L1, UGT1A4, ERCC2, B3GAT2, SPAG11A, PARVA, YRDC, ATF5, CASP2, CLU, SPOCK3, ADORA2B, EML1, SCGN,
IKBKE, SLC7A11, FCN3, HLA-DPB1, SLN, E2F3, RAB7A, KLHL2, MADD, SYN2, GNE, HMMR, HGD, MAP4, EZH2, ARL5B, PLAAT4, ATG101, ZNF423, PGLYRP2, CSMD1, OR10R2, CLC, IL10RA, EIF4G1,
COL11A2, SYCP2, ZBTB18, NEU4, APCS, ACTN2, SLC17A8, MMP28, ART1, PRSS3, COL8A1, CD55, CALML3, RAD51AP1, MRPL58, IRAK3, CHRNB1, WFDC2, UCHL1, DDX3X, GAGE12I, HRC, TIMM17A, NUCB2, NUDT3,
PSD2, BOP1, RANBP1, CARMIL1, RAB40AL, PPP2R2A, LRRC15, PAXBP1, SEPTIN6, CCNK, LDHB, MED19, CA7, IRF8, LMBRD1, OXCT1, FYB1, CEACAM7, TAB1, HSP90B1, PI3, CRHBP, ILF3, PIWIL1, CSF3R,
CRISP1, SEPTIN2, DYNC1LI1, NTRK3, PDHX, TOB1, DIABLO, ECD, KCNA6, MIR222, STIP1, KLF12, AP3D1, PMF1, TUBB2A, L3MBTL1, ELOVL6, MAPK12, MORF4, OR6B2, HLA-DRB4, SLC13A5, CHGB, AKAP9, PSMD10,
ABCA13, SSNA1, AHRR, NHP2, BRD4, MXD4, SCIN, FBXO7, HYAL2, NFKBID, RAB1B, OR10K1, KCNA7, MED1, HIPK1, FANCM, MAD2L2, CILP, TNFAIP3, CDH18, DNAJC3, SLC1A1, POLG, SEPTIN4, LRRTM3,
TSPAN1, HCN1, USP49, CXXC5, CCNL1, HOOK1, LEFTY1, RBPJL, GZMK, CTBS, THUMPD2, TWSG1, TBP, MTA1, PPP6C, EPHB3, BORA, CAPG, RRAS2, CDKN3, OPN5, KIF23, USP26, AFDN, FEZF2,
ZNF675, MGARP, RPS6KB1, LITAF, NANP, SDC3, TRAPPC10, HNRNPA2B1, PPP5C, PPP3CC, PTK6, BMPR1B, MYO6, CLCA4, SLC7A8, GFI1, ADH1A, IFNL3, PPP2CB, LIMA1, GANC, INF2, SMURF1, OSGIN1, SMARCAL1,
TAS2R3, NCOR1, RECQL4, MAP6, SNED1, OTOF, RBBP4, SEMA6B, NTN4, WRAP53, CCDC62, TIMM23, MAP1LC3A, PPEF1, IGFBP7, NME1-NME2, MARCHF7, SPATA1, TUBB, NR4A3, PPP2R2D, SERPINB5, MTX3, MN1, DENND2C,
PPP1CB, MIR32, NOX5, ADCY4, MAGEA10, SVIP, NEIL3, HOXA11, MAPK1IP1L, BPIFB2, LDB2, UBE2M, ARHGEF16, GPT, PARK7, ENTPD8, NEIL1, UBE2Q1, QKI, MRAP, PINX1, PPP3CB, NUMA1, CLCA2, CHIA,
KIF3A, AASDHPPT, OBSCN, NFYB, BCL2L11, PRG2, TCERG1L, OR4F29, GMIP, CTRB2, ADAMTS4, CEACAM6, GAMT, ADCY7, DMKN, CCNE2, GRHL3, RPL39L, PATE2, ZIC1, PSG3, LST1, DCTN3, PCSK7, FGA,
RAB23, PDCL3, ATOX1, OSBP, CIB2, GATM, ZNF185, PPP1CC, ADAM8, CTRB1, GRK5, GNPDA2, TKTL2, CSPG4, NRN1, CCDC85B, GYPC, FGD4, PDE4A, HDAC2, UGT2B11, TLE5, FXYD3, EVL, EEA1,
POLR3G, LOXL2, DCSTAMP, PLA2R1, GALNT6, DNASE1L2, ELF5, OGFR, AOC3, DTNBP1, UTP3, WWTR1, SNRPA1, NTM, KCNH2, PAK4, PPP3CA, ZBTB16, GZMA, PRM2, ID2, NEDD4, ITGB5, DAXX, DYNLL1,
MMD2, ASMT, MTCL2, LGR6, PISD, UGT2B10, NDUFS4, TNFAIP1, SLC35A2, RPS5, PFN3, OPRM1, NPTXR, ARHGEF19, SYVN1, RASSF6, NAMPT, ADCY5, MAGEC1, DNPEP, OR6C2, CYS1, PMP2, MIR10B, CPLX1,
BTG1, UGT2B15, HBE1, POLE, USF1, TYRO3, RAD17, NOS1, ARID1A, FZD7, ACP4, CES3, PDXK, RIPK4, ADK, LARGE2, MYBL1, CORT, S100A1, SLC3A2, GOLIM4, UGT1A7, CPA1, RAB4A, TANC2,
CACNA1S, PGRMC2, PGPEP1, TK1, NDUFA9, TCF21, FLII, FABP5, RETN, OR10T2, RAPGEF3, SEMA3D, UGT1A10, UGT1A8, UGT1A5, POR, PPP4C, ADCY1, HOXB6, SEC11A, PLXNA3, BAG1, HMX2, ADCY9, ADCY3,
MYBPC1, HERC2, SCAND3, SCAP, RAB8A, GALE, COL10A1, PALLD, MAGEA6, TMBIM6, HSD17B6, PPP1CA, STX8, SDHD, SVIL, PSMB8, PARP14, SLC17A6, ACAP3, COMP, PPIF, HHEX, MVD, CPXCR1, RFX2,
CSH1, NECTIN4, IL31RA, HSD17B10, SLC25A30, RFK, PTGDR, SAMD8, UTP25, POU2F3, KRT26, NRG1, CBY3, ENPP2, CCN1, STT3A, CSH2, SULT2B1, MYH2, RELN, KDM6B, SERPINA12, RBP1, PLCG1, CES2,
HELQ, LXN, E2F5, TAFA4, DDB1, ARHGEF12, KLF1, PLXNA4, ASF1A, PPP2CA, KLK9, CD72, DCD, TCN2, UGT1A9, NT5C1A, STUB1, EIF3A, PRDX2, ROBO3, ISL1, MIER1, ASNS, DNAI1, MAD2L1P1,
ST3GAL4, CDYL, SMARCB1, ARSL, HOXD11, GK, GDF2, ATP2A3, OR2Y1, MATN3, ACP2, ANKS6, TGIF1, TCIRG1, SPINK5, ZRANB2, CERT1, SNRPD2, CA13, TMSB15A, PTBP2, LBR, MIR145, SLC29A3, SLC6A20,
ATL1, SULT2A1, CNTN1, SAMHD1, GNA15, JCHAIN, CHD2, STXBP2, TMSB10, CNTNAP3, ELL, SRGN, TNFRSF25, PSORS1C1, RAD50, EPS8, HIF1AN, EPYC, TIAM1, VSTM2B, RAB1A, CELA3B, TLX1, MANEA, GRM8,
PGA3, PGA4, CHRNA5, HAX1, C12orf57, GNA11, HSPB9, DHODH, NPEPPS, HSPA12A, RAB3A, KLF13, PPP1R14A, CD2, VGLL2, COL11A2P1, NFIA, BSPRY, PHGDH, TXNL4B, MAD2L1, GRIA1, MBD4, OAZ2, VAX2,
GTF2A2, KDM6A, IGLV5-52, WDR5, PMP22, CREB3L1, BHMT2, FMR1, WRAP73, KRT34, LRPAP1, HS6ST1, RGS4, EMP2, ANG, DVL1, BRINP3, ING1, HOXB2, LIPG, UGT2B7, EPB41L4B, GALR2, ITCH, RNF4,
SEL1L, A4GALT, CDC16, RAC2, PPP1R14C, TERF1, DOCK1, NAPSA, CNTFR, NEDD4L, GPHN, CRTAC1, ING2, EIF4G2, CNDP2, REEP5, CHRNB3, INSC, IL16, MEP1B, GADD45G, SLC11A1, CRNN, NPR3, PDIA3,
LDHAL6B, ANO8, PRSS12, MEP1A, TNS4, PDLIM1, SCNN1B, KLF8, UNC80, NUMB, TBX15, HOXC8, LSM5, RER1, SACK1D, TNNI2, LIPC, IRX1, ESCO2, MAP3K1, UBE2S, CTRC, MFHAS1, ADAT3, ATP13A1,
HOXB5, SLC25A43, SYN3, SERP1, DLG3, CST11, BCL2A1, JUND, TMEM26, ABCA4, NECTIN2, RAP1A, VCP, CCNB2, AKR1B1, PALS1, PIK3R5, SETD1A, NAV1, MLLT1, ADAM33, MED4, SNHG12, DNAJC14, ACVR1,
KLRG1, NCR3, FAM120C, SART1, ZBTB48, GZMM, HBP1, ACSL1, RBBP9, RBSN, NSMF, DCANP1, TNNT3, HS6ST3, TIMELESS, RNF24, MACROD2, TSLP, SPPL2C, SLC34A3, RTP1, CDC37L1, CRIPTO, LEMD1, ALX4,
GALP, KCNJ11, PTBP1, ZNF266, VAMP1, DPF3, IGBP1, PRDX4, ITPR2, LAMB1, UHRF1, TMEM51, FBXW4, CPSF4, CTHRC1, HNF1B, CRHR1, ADAMTSL1, NR2C2, PRDM16, TOLLIP, CYP20A1, PSPH, AHNAK, SLC22A8,
COLEC11, CD84, APEX2, YWHAE, RAB25, ING4, ING3, SCGB3A2, SHPK, NTHL1, PCBP2, GINS2, ERVW-1, DNAH1, MCEE, SRPRA, XPR1, NKX3-2, NPY1R, PHF5A, SPSB1, KCNJ12, RASGEF1B, LBX1, POMT1,
ADAMTS3, TPSD1, ZNF629, ZNF763, ZNF501, MARCKS, CYBA, USP7, GRIN1, BPIFC, ZNF569, PML, C2CD4B, UPK1A, CRYGB, SOCS6, PSG9, RCN1, BBOX1, NOTO, FMO3, PPCS, EMC3, PDP1, KCNC1,
LAMC3, ATP1A1-AS1, DNAJC16, KCNE1, CCR8, ZNF44, MAPRE1, HLA-DPA1, GANAB, FUT3, FBXW2, CTNNAL1, DVL3, LHCGR, ENTPD5, ECT2, ZP2, HCCAT5, HELZ, LCP1, ASCL2, EPHB2, SERPIND1, RHOD, CDH23,
BSND, E2F4, PVR, EFNA3, PRKG2, HSPA12B, PIK3CG, RGS3, MAP4K3, GLDN, DHCR7, COL6A3, ZNF436, BCL6B, APC2, HYLS1, INA, STX2, COPG1, MSRA, P2RY14, PRKD2, DNPH1, AMOTL2, CHRNG,
LY6K, AGAP3, IL19, GNB1L, CRH, ENGASE, TNFSF18, NAT2, CACNA1D, MMAA, KIF1A, LAMA3, HSD11B1, HSPB3, YAF2, HTR2A, SOX17, CLCN6, ZNF536, NOX4, SCAI, RPS25, PORCN, FOXA3, PDHA1,
MTCP1, DUSP11, GLIS2, KRT24, MTX2, PRG3, BRMS1, PAH, MT1E, RAB36, RPS9, BRMS1L, LIN28B, STOML2, DLAT, CARS1, CLTB, PLS3, KCNJ16, ATP2A1, MIR148B, PDE1A, ALDH1A1, ZIC5, COLEC12,
GJB5, RPL39, ST3GAL3, GLYATL2, SLC39A7, PCDH19, AP5M1, BNC2, ORMDL3, AMACR, PDE3A, GRIN2B, TRPC6, DHRS9, MYCBP, ZNF92, RPL22, ST6GAL1, ABCE1, ADGRA2, SNRPD1, RYK, CASP5, OR5K1, KAT6B,
CHRNB2, ADAMTSL3, RPS6KB2, TPPP, CS, PHACTR3, CLK3, ANGPTL4, HEBP2, CXCL6, IFNAR1, SYNJ2, NAT10, CAMKV, ORM1, ATG4C, ZNF354B, MON1A, SELENOM, RB1CC1, DCAF7, SAE1, WASF2, ANO3, PTBP3,
ARG1, SART3, PSMD14, CACNA2D2, FAM120A, UGT1A3, MYL6, CELA3A, PSG5, CAMK4, LIPM, CLEC2A, ACVRL1, SAMD11, SCN3B, PSMB7, GSDMD, KCNQ5, MRO, KMT2B, SH3PXD2A, CCT3, RAB15, CD209, ADA2,
CELF1, SCN2A, LHX2, CD74, NUDT6, NALCN, HAUS3, PPARA, USP24, INHBA, PROZ, RASAL1, UBA6, XKR4, APBB2, ARL2BP, OSMR, FANCI, RAB11A, OR13F1, AK2, MYCN, CNOT1, WWP2, CRYZ,
PLCG2, LIPK, ADAR, DSE, DPH3, PPP1R15B, ANP32CP, GNPTG, HLA-E, FCAR, SEMA5A, OR1J2, TCOF1, EPHX3, DNASE1L3, EIF5A, BBS2, CLCNKB, PLEK2, BRWD3, RRH, GATA4, NDUFS7, CYP3A7, HERC1,
ARHGAP23, EFNA2, GOSR2, DNAI2, PTPRN2, SCX, GALT, SNRPN, IQGAP1, NRG2, PPIB, CAPZA1, STRADA, PCDH20, SNTB2, DAD1, RARG, MYL4, ZNF202, THOP1, ETV5, ZMIZ1, AMER3, MKX, YIPF4,
RPL8, CBR1, CYP2F1, DAZAP2, MDM4, PELI1, IGF2R, TSHR, IGHA2, CRY2, DDX46, CEACAM8, KLHL7, DEGS1, NPC2, BCLAF1, SUMO1, SP110, KCNH6, ARHGEF10, MBD3L2, LRG1, TDRD12, KPTN, SDHAF2,
KANK1, HAPLN1, PRDM14, ARHGDIB, COX6C, LDHC, CD163, CENPV, CDK5RAP1, KLHL12, REXO4, CSK, HOXC5, PCGF2, MCC, TINAG, DUSP4, LRRTM1, NLN, GADD45A, IL24, VANGL2, SEPTIN3, EFEMP1, RCAN2,
NKX2-4, EPHA7, EPHA3, DYNLT3, KEAP1, REEP1, MYO7A, NPC1L1, TDRD6, SLC45A2, TNFSF9, AAMP, AVPR2, AGR3, MAGEA4, ART5, SOX3, MOXD1, TPST2, SLC25A5, ADAMTS15, ITPR3, MYH9, SMAD1, PSMG3,
ADAMTS20, CAMKK2, ZKSCAN7, USP33, CRYAA, ASPSCR1, CIDEC, SERPINA5, PI15, GHDC, RPL41, DMRTA1, PLSCR4, FARSA, RXFP4, PDCL2, RPL32, LY86, AKT3, ARHGAP18, ANXA13, SNW1, ADAMTS18, FSHR, ICAM2,
HOMER3, MAFB, PENK, AKTIP, WRN, CD14, ROR2, DNAJC15, ASPM, EAF2, ARNT2, PQBP1, SPRR1A, PDPK1, MAF, TBCC, TUBB1, MED26, EGR3, TCTA, RPLP0, SLC35B3, PSG1, UFD1, HLA-DMA,
PREP, CTSE, PHLPP1, ZPBP2, CXCL17, KRT83, CYP2C19, S100B, BCAS4, FZR1, LSR, PCOLCE, KRT75, CHST9, CHD1, CD47, SEMA4D, PCNT, KLF9, CCNF, ICAM5, STARD13, MIR191, KCNQ3, KCND3,
TLR10, SPTLC3, LMAN1, INPP1, PPBP, SPDEF, DCTD, MITF, ARMC10, CFC1, BRIP1, ADH5, TFPI2, SLC6A1, ZNF71, PMM1, LRP1B, SLC32A1, RMND5A, KHDC3L, ASCC3, TRADD, GPAT4, ITPR1, RAP1B,
GNA12, UGT1A1, HOXD9, PRPF6, NEFM, SNRNP70, DDX21, PRICKLE1, RHOQ, CYP2R1, TSC22D3, S1PR1, AOC2, TPST1, ANXA3, ATF4, TNFRSF6B, ITLN2, FREM1, KCNQ4, TRPV5, CHRM5, PARD3, CKM, DGKQ,
YY1, TNFAIP2, BEND5, NRF1, PREPL, PSMA2, TRIM72, CD276, CTAG1B, TPX2, NPB, DTX1, IL17RD, RPS11, GSTK1, C4BPA, SBDS, RASAL2, PGK1, PTP4A3, PRKCZ, HSF5, GSK3B, LY6D, FOXA1,
KCNA4, NLRP12, ADCY10, ACSBG1, ALDH3B2, ZNF77, AVEN, AGTR1, ADGRB3, SNAI2, FMN1, GLO1, RPS6KA2, MBL2, DOLK, BANP, PPP1R13B, MPP3, RAET1E, DNASE1L1, TNFRSF4, SERTAD1, ACOT13, PRDX6, MCM3,
SMARCD3, ECI1, ROPN1, GSDMC, KIR3DL2, PLEK, LRWD1, RIN2, MINK1, CISD1, PEPD, FCSK, RAD54L, CETN2, CTSH, SLC7A4, MEST, CHEK2, IL13RA1, KISS1R, MT3, WNK3, SPAG5, ARHGDIA, LYNX1,
TOX, UBR5, IFNL1, KLF5, SLC35F4, PRKD1, CAV2, NEUROD1, NAT8, IL34, NCF4, ZG16B, CHRNA2, SEC14L2, SCGB2A2, HSPA6, PARP15, KCNK2, CDH13, NUBPL, EGR2, TRAPPC4, GJB4, PHKG1, TMPRSS11E,
MBNL1, BEST1, CDH11, RAMP3, MIR221, GTF2IRD2, MXI1, TYK2, TACC1, PDE4B, PDE3B, TACR3, SLC8A2, MFF, DDO, HTR1A, IL17C, RDH10, BAAT, SOX4, PDC, IGHV3-9, DOCK3, FKTN, MIOX,
CARD9, PAK3, SAG, ATP6V1C1, NRXN3, LIMK1, CASP4, MIRLET7C, RYR1, PITPNB, HADH, USH1G, UBAC1, PTK7, CMIP, SRMS, PPIL2, SLC35F3, DEGS2, AKR1C3, BST1, RBFOX1, PTPN2, MYEF2, HOMER1,
ARPC1A, KIAA1217, ALAS2, TOP3A, PROM2, ALDH7A1, KRT12, HOXA9, MRE11, CHST4, SGPL1, PGAM2, LTC4S, PADI3, TECR, C1GALT1, CALCB, NCK2, ACAT2, BHLHE22, SCRT1, SEMG1, STMN2, HSPB2, AQP12A,
RNF25, CLCF1, PACS2, KCNC2, WFDC5, LHFPL6, CRY1, PTPRR, RASA1, SLC34A2, SLC19A1, DAOA, FADD, MAB21L2, ELK3, AURKC, PARVG, MAGEB2, SLC35D1, ANO6, MUC20, SMARCAD1, ADSS2, TRIM45, MAZ,
RRM2, MMUT, MYOT, ADRB3, APC, SELENOO, IL17F, RPL36, NPC1, SHOC2, BCORL1, BUB1B, HES1, WDR11, CTCFL, TPSAB1, BCAR1, KIF21A, LEO1, DYM, FEZ1, FTO, MYO1B, GJA5, FOXC2,
AP1AR, SLC35F1, UBE2K, CYP26C1, ARID1B, SLC35F5, RICTOR, CPSF3, XPNPEP1, MAPK13, UBL4A, LTB4R, PGAM1, NPSR1, ANXA8, DNM3, GCK, NPPB, CCNA2, HAVCR1, MEOX1, LPIN1, CXCR6, CCN5, NDUFS2,
BAG4, RAD51, RAB5A, CDC25A, NPTX2, NAA10, ARF6, PRM1, XRCC2, MIB2, CYP51A1, PIM2, SLC17A7, EN2, B3GNT1, PON2, FKBP4, GPX2, AKR1C4, AZU1, IKBKB, SND1, BPGM, BSN, C1QC,
ABCC8, YBX1, RBM3, TRIP12, CLEC4C, MALL, PAOX, FBXO44, RUBCN, RPL23A, LPIN3, IFT88, CYREN, MTCH2, BLOC1S3, BAZ1A, WAC, IRS2, ICAM3, SGCE, SPAG7, SCARF1, CRISPLD1, CXCL5, PRIMA1,
NFKBIB, IFNG, ANGPTL1, BCAT1, MRPL40, MC4R, CNMD, MX2, MYO5A, TOM1L1, PRG4, TAAR8, DIAPH1, EFEMP2, RAMP2, DPF2, RBP7, LRP6, PNOC, GATA5, BMP8B, POLR2A, NLRP7, EN1, CRCP,
FRAS1, IL1R2, P2RY6, CRLF1, APBB1, IL1RAP, PRC1, SPAG9, RAB17, PAPLN, TXLNG, WFDC12, SLC35D2, RAN, GRK1, PIP4K2B, USH2A, UGP2, SLC35F2, PRSS8, UVRAG, GPLD1, CLEC7A, IL27RA, FNDC1,
CEP55, CCL16, NELFCD, TLE3, PTPRS, GLRX, LDB1, CLMP, PRMT2, GALC, WDHD1, PC, JAK3, SELENOW, SIRPA, POMT2, TMPO, CD1C, CKS1B, PCDH1, ALOX5, HNMT, PAFAH1B1, BAMBI, FAF1,
CELA1, CSNK1E, AMBP, SCG5, LIN54, HTR5A, SAT1, USP18, PDLIM5, BUB1, HSD17B2, FOXO4, NEFH, SLC24A1, GALR1, SELENOK, PDZRN4, CRTC2, DNMT3A, KAT8, TTC34, PDE7B, RSPO4, ATP6V0B, SPHK1,
SPTBN1, LYPD1, ARG2, TAC4, KHDRBS3, ERC2, HELLS, FAM131C, CREBBP, KRT77, PCDH9, ECEL1, CLEC6A, NONO, MYOF, ID3, DYNC1I2, TCF4, FLOT1, SLC12A2, SLC22A3, CPLX2, PTS, CWC15, COL3A1,
ACR, HRG, RPL24, NFKBIE, SLC6A15, ARHGEF7, STAT4, DLD, CAST, RPS8, CEACAM5, LARGE1, METTL13, FOXA2, TEK, ADGRB1, CH25H, CHRNA6, IL12B, ODF2, BLVRB, SLC52A3, SYCN, RBM15, CHRNA3,
TP53INP1, CNOT2, KRT81, FIG4, DKK4, FRK, TSPY1, HCN3, RAP2B, STAM, FCGR2A, GPX3, CADPS, CLIC6, RABAC1, ABL1, PDGFA, ALDH1A3, MED15, ARHGAP20, CTLA4, MAP3K20, SAR1A, ZFX, CHST12,
CCDC27, XIAP, HACD3, OXTR, MSC, FUT1, FGF13, CCL4, RGS19, BLOC1S2, RERE, CCL24, TRPV6, ARF3, FAIM2, REV3L, AGPAT1, SUGP1, CAND1, CLEC4F, MEIS2, DCDC2, POU5F1B, LMX1B, GABBR1,
TALDO1, TNXA, RPL26, WNT2, TNXB, CCNH, MMP17, HLX, MCM10, SRF, TACR2, IL12A, THBS2, LAMA1, CXCL16, MIR17, AQP11, MAP2K6, ATF2, TGOLN2, OPRK1, SYPL1, NEK4, CCR4, STAT6,
SEMA4G, MAP1B, LIFR, ABCA12, TIPARP, PSMD13, ACO2, GRM5, NKD2, CYP27B1, PCP4, FOXO1, AANAT, TIAL1, CD180, SLC5A1, LPCAT1, LY75, FES, ADGRE2, CDH3, PRDM1, NMUR2, NODAL, EPHB4,
EEF1A2, WNK1, PLTP, COL9A1, ZBTB20, TP53BP2, PRKD3, LIPE, INHBB, RPS16, MIR211, HNRNPD, RXRA, BIRC7, OXA1L, ARNT, FICD, CHMP2A, BNC1, H2BC26, H2BC18, CMKLR1, GRN, H2BC9, MEF2A,
PLIN2, CHN2, H2BC5, FREM3, UNG, ADAMTS10, SELPLG, MYH11, ACRV1, SIRT1, CYP24A1, WIPF2, ARMC9, TIRAP, PSME1, G0S2, MRC1, ICA1, C1orf167, SLC15A3, WNT16, H1-10

Set: mouth
The natural opening through which food passes into the body of an animal and which in vertebrates is typically bounded externally by the lips and internally by the pharynx and encloses the tongue, gums, and teeth. (BRENDA Tissue and Enzyme Source Ontology, BTO_0001090)
